neuronal dense core vesicle
Gallus gallus, Gene Ontology annotations

A dense core vesicle (granule) that is part of a neuron. These vesicles typically contain neuropeptides. They can be found in all parts of neurons, including the soma, dendrites, axonal swellings (varicosities) and synaptic terminals.

Identifier: GO:0098992
Parent terms: is a dense core granule
Child terms with annotated genes: neuronal dense core vesicle membrane (1); neuronal dense core vesicle lumen (5)
Aspect: cellular component
Evidence codes: IEA electronic annotation; ISS sequence or structural similarity

Genes annotated directly (1):
- NPY (neuropeptide Y): located in, ISS; IEA

Genes annotated directly: is active in, IEA (10):
- PDYN (prodynorphin)
- DMXL2 (Dmx like 2)
- STXBP5L (syntaxin binding protein 5 like)
- CACNA2D1 (calcium voltage-gated channel auxiliary subunit alpha2delta 1)
- PLCB2 (phospholipase C beta 2)
- SCG2 (secretogranin II)
- FZD8 (frizzled class receptor 8)
- ADRB1 (adrenoceptor beta 1)
- DVL1 (dishevelled segment polarity protein 1)
- A0A8V0YDX3

Further genes annotated to more specific terms (5):
VPS13A, GHRL, IGF1, PENK, SYT4
